Organism: Homo sapiens
Source: Harmonizome dataset KEGG Pathways
Set type: pathway
Association: protein-pathway associations from curated pathways
Measurement: association by literature curation

Genes (34):
ALDH4A1, ARG1, ARG2, ASL, ASS1, CKB, CKM, CKMT1A, CKMT1B, CKMT2, CPS1, DAO, EPRS1, GAMT, GATM, GLUD1, GLUD2, GOT1, GOT2, LAP3, NOS1, NOS3, OAT, OTC, P4HA1,
P4HA2, P4HA3, PARS2, PRODH, PYCR1, PYCR2, PYCR3, RARS1, RARS2

Gene set: arginine and proline metabolism
Link: http://www.genome.jp/kegg/pathway/hsa/hsa00330.html
